Organism: Homo sapiens
Source: TISSUES (Jensen lab), knowledge channel; confidence from 1 to 5
Aspect: BrendaTissueOBO

Genes annotated directly: confidence 4, UniProtKB-RC (15):
- CD244 (CD244 molecule)
- FCGR2B (Fc gamma receptor IIb)
- KIR2DL3 (killer cell immunoglobulin like receptor, two Ig domains and long cytoplasmic tail 3)
- CCL4 (C-C motif chemokine ligand 4)
- KIR2DL1 (killer cell immunoglobulin like receptor, two Ig domains and long cytoplasmic tail 1)
- NCR2 (natural cytotoxicity triggering receptor 2)
- MTREX (Mtr4 exosome RNA helicase)
- CLEC2D (C-type lectin domain family 2 member D)
- PRF1 (perforin 1)
- IL23R (interleukin 23 receptor)
- RCC2 (regulator of chromosome condensation 2)
- KIR3DL1 (killer cell immunoglobulin like receptor, three Ig domains and long cytoplasmic tail 1)
- CCL3 (C-C motif chemokine ligand 3)
- CD226 (CD226 molecule)
- RNF19B (ring finger protein 19B)

Term: large granular lymphocyte
A type of white blood cell that contains granules with enzymes that can kill tumor cells or microbial cells.
Identifier: BTO:0004717
Parent terms: is a lymphocyte
Child terms with annotated genes: natural killer cell (15)
